Organism: Homo sapiens
Source: ChEA3 tissue library, ovary
Content: genes co-expressed with the factor in samples of this tissue

Co-expressed genes (300):
CHD9, PPP1R12B, PLXDC2, LPP, RP11-259P15.4, UBR3, ATP2B4, CCDC186, CPEB4, MGAT4A, CYBB, C1S, RP11-397P13.6, PNRC1, ZNF641, HIPK3, RP11-157K17.5, FOSL2, GAREM1, PSAP, RP11-712B9.6, MR1, RP11-298A10.1, CTD-2146O16.1, FNDC3B,
TRBV15, TRBV5-7, CREBRF, OR7A19P, FGD4, UBE2L2, RP11-39E3.5, C1R, AP000769.1, TRBV24-1, HAPSTR1, TRBV16, MAN1A1, VPS13D, RP11-478C6.2, GNS, SCARB2, CTD-2301A4.3, TXNIP, AC019185.2, TLN1, FBXL5, NCOA1, RP11-525E9.1, ZBTB20,
MTND6P32, PDK1, MTND3P12, RP11-109M19.4, RP11-707O23.5, AJ239321.3, CIMAP2, AC133965.1, HIGD1AP9, RP11-108M12.2, RP11-758M4.3, RAC1P5, TAOK1, SYNE2, HLA-F, OR7E13P, SMIM14, RP11-144O23.8, LYPLA2P3, DENND4C, RRBP1, PATJ, CDC42BPG, ADAM20P1, TRIM38,
MBNL3, SPG11, AFF4, CRYBG1, ZBED6, ALG1L12P, RP11-810F22.1, DDX17, RP11-301M17.1, RP11-260A9.1, RP11-1H15.1, TAPBP, TNKS, MVP, TMX4, RP3-511B24.5, GLG1, CTC-512J12.7, IQGAP1, IDS, ENTREP2, GCNT7, LHFPL2, TRAV24, SULF1,
ZNF454, VPS13C, FBXL4, PARP14, MKLN1, NSD1, AC093166.3, MYBPC2, ENDOD1, AHNAK, KLHL15, ZFX, MPPED2, ARMH4, NAGK, FOXO1, ARSD, SRMP2, TP53INP1, OSMR, ZNF541, RICTOR, ATP5F1AP4, ATP8A1, CCDC6,
HLA-E, CTSS, H3P26, PRR14L, TRIM26BP, ABCA1, MACF1, RP11-311B14.1, PLCG2, TAP1, ZNF451, UBR2, RP11-588L15.1, HLA-C, RP11-288H12.3, CDC42P1, CHSY1, ESYT2, BICRAL, RP11-379F4.1, DPYD, SAMHD1, RNF213, KIAA0232, LIFR,
PIN4P1, AC003002.4, SMAD2, SOS2, AGL, PSEN1, ACOX1, PTPN2P2, ZMYND11, CTSO, PKP2, ZBTB38, RAB31, ZNF160, TACC1, CXorf38, USP9YP3, PTPRG, GPR174, SLC30A4, MERTK, PCGF5, AZU1, RAB21, CADPS2,
ZNF704, PHC3, PPM1AP1, WDFY3, KHNYN, CTD-2555K7.3, ATRN, RHEBP1, HMGXB4, SETX, DOP1A, CTAGE15, MARF1, CYP4F62P, PJA2, SARAF, ADIPOQ, STAT2, SFT2D2, COL6A3, FFAR1, C3orf49, ANKRD18EP, RGL1, TTC3,
BTN3A1, RAB11FIP1P1, RP11-301M17.2, RP11-1236K1.8, USP41P, DCAF12, ZBTB37, PGA5, RP1-102G20.2, MAVS, DMXL1, C1RL, GLUL, LMAN1, ZBTB41, MAP3K1, ZNF292, PLXNC1, PDXDC1, BMPR2, AFF1, SELENOP, ZNF737, GPATCH2L, PBXIP1,
KIF28P, RP11-322E11.1, SCTR, PIK3R1, AHR, NEK7, BIRC6, ADD3, CFI, ZBTB10, GIMAP4, KLHL24, EFCAB14, SYK, DTX3L, UBE2CP1, GXYLT2, HSPE1P11, NDRG1, NBAS, KRT8P50, TRBV7-4, PCMTD1, LGALS8, NPR1,
UBN2, TRANK1, IRF4, FOXO3, HEBP2, RBL2, AL360294.1, OR52E4, PCDHB15, ITM2B, FUCA1, TMEM164, BICD1, BLTP3A, FRMD4B, KMT2C, COL1A2, VCAN, TOGARAM1, ARHGEF3, WASH4P, LSM1P1, PPP1R3B, STEAP2, ZNF117,
AFTPH, SPDYE21, STAT1, SLC52A1, RP11-341D18.6, COPA, TCP11L2, MIA3, HLA-A, ZEB2, LAPTM5, TRGV10, CTSB, DOCK5, MYO1D, TMEM106B, TBC1D9B, CACNB2, FAM218A, KCTD12, RP5-966M1.7, BNIP3L, CRISPLD2, PVRIG2P, MLH3

Transcription factor: STAT3 (signal transducer and activator of transcription 3)
